Organism: Homo sapiens
Source: DSigDB
Evidence: PubChem bioassay activity

Targets (4):
- AR (androgen receptor): Potency 44.4862 uM
- ESR1 (estrogen receptor 1): Potency 69.917 uM; ER Potency (uM) 69.917 uM
- NFE2L2 (NFE2 like bZIP transcription factor 2): Ratio Potency (uM) 26.7865 uM; Potency 31.2308 uM
- NR3C1 (nuclear receptor subfamily 3 group C member 1): Potency 44.4862 uM

Compound: 88-26-6
